INCA1 (Homo sapiens): relations recorded in curated interaction databases

INCA1 interacts with ABI2 (IntAct/BioGRID) [PMID 32296183]; ACTA1 (IntAct) [PMID 32814053]; ACTMAP (IntAct/BioGRID) [PMID 32296183]; ACY3 (IntAct/BioGRID) [PMID 32296183]; AKAP8L (IntAct/BioGRID) [PMID 32296183]; ANKRD28 (IntAct/BioGRID) [PMID 32296183]; ARMC7 (IntAct/BioGRID) [PMID 25416956]; ASPSCR1 (IntAct/BioGRID) [PMID 32296183]; ATG5 (IntAct/BioGRID) [PMID 32296183]; ATN1 (IntAct) [PMID 32814053]; ATP1A3 (IntAct) [PMID 32814053]; ATP6V0D2 (IntAct/BioGRID) [PMID 32296183]; ATPAF2 (IntAct/BioGRID) [PMID 32296183]; BAG3 (IntAct/BioGRID) [PMID 32296183]; BANF2 (IntAct/BioGRID) [PMID 32296183]; BOLA3 (IntAct/BioGRID) [PMID 32296183]; BPIFA1 (IntAct/BioGRID) [PMID 32296183]; C10orf55 (IntAct/BioGRID) [PMID 32296183]; C1orf35 (IntAct/BioGRID) [PMID 32296183]; C1orf50 (IntAct/BioGRID) [PMID 32296183]; C1orf56 (IntAct/BioGRID) [PMID 32296183]; C22orf39 (IntAct/BioGRID) [PMID 32296183]; CABP5 (IntAct/BioGRID) [PMID 25416956, 29892012, 31515488, 32296183]; CCBE1 (IntAct/BioGRID) [PMID 32296183]; CCDC57 (IntAct/BioGRID) [PMID 32296183].
INCA1 interacts with CCDC78 (IntAct/BioGRID) [PMID 32296183]; CCNA1 (BioGRID/HPRD) [PMID 15159402]; CDA (IntAct/BioGRID) [PMID 32296183]; CDC23 (IntAct/BioGRID) [PMID 25416956]; CDK18 (IntAct/BioGRID) [PMID 32296183]; CDK2 (BioGRID/HPRD) [PMID 15159402]; CDK4 (IntAct/BioGRID) [PMID 32296183]; CDKN1A (IntAct/BioGRID) [PMID 32296183]; CDKN2B (IntAct/BioGRID) [PMID 32296183]; CDKN2D (IntAct/BioGRID) [PMID 25416956, 31515488, 32296183]; CEP72 (IntAct/BioGRID) [PMID 32296183]; CHCHD2 (IntAct/BioGRID) [PMID 25416956]; CHCHD5 (IntAct/BioGRID) [PMID 32296183]; CHRD (IntAct/BioGRID) [PMID 32296183]; CINP (IntAct/BioGRID) [PMID 32296183]; CKS1B (IntAct/BioGRID) [PMID 32296183]; CLIC3 (IntAct/BioGRID) [PMID 32296183]; CLK3 (IntAct/BioGRID) [PMID 32296183]; COL26A1 (IntAct) [PMID 32814053]; COL8A1 (IntAct/BioGRID) [PMID 25416956, 31515488, 32296183]; CPSF1 (IntAct/BioGRID) [PMID 32296183]; CRYAA (IntAct) [PMID 32814053]; CSDC2 (IntAct/BioGRID) [PMID 32296183]; CSTF2 (IntAct/BioGRID) [PMID 32296183]; CTNNBIP1 (IntAct/BioGRID) [PMID 25416956].
INCA1 interacts with CTTNBP2 (IntAct/BioGRID) [PMID 32296183]; CYSRT1 (IntAct/BioGRID) [PMID 32296183]; DAZAP2 (IntAct/BioGRID) [PMID 21750715]; DEF6 (IntAct/BioGRID) [PMID 32296183]; DMRT3 (IntAct/BioGRID) [PMID 25416956, 32296183]; DMRTB1 (IntAct/BioGRID) [PMID 32296183]; DOK4 (IntAct/BioGRID) [PMID 32296183]; DPH7 (IntAct/BioGRID) [PMID 21750715]; DUSP13A (BioGRID) [PMID 32296183]; DUSP13B (IntAct/BioGRID) [PMID 32296183]; EFEMP2 (IntAct/BioGRID) [PMID 32296183]; EIF2S3 (IntAct) [PMID 32814053]; EMD (IntAct/BioGRID) [PMID 32296183]; EPHB6 (IntAct/BioGRID) [PMID 25416956, 31515488, 32296183]; ERN1 (IntAct) [PMID 32814053]; EXOSC8 (IntAct/BioGRID) [PMID 32296183]; FAAP20 (IntAct/BioGRID) [PMID 32296183]; FAIM (IntAct/BioGRID) [PMID 32296183]; FEM1A (IntAct/BioGRID) [PMID 32296183]; FGF16 (IntAct/BioGRID) [PMID 32296183]; FHL2 (IntAct/BioGRID) [PMID 25416956, 31515488]; FKBP1A (IntAct) [PMID 32814053]; FMR1 (IntAct/BioGRID) [PMID 24722188]; FRS3 (IntAct/BioGRID) [PMID 32296183]; GEM (IntAct/BioGRID) [PMID 32296183].
INCA1 interacts with GEMIN2 (IntAct/BioGRID) [PMID 32296183]; GRB2 (IntAct/BioGRID) [PMID 25416956, 31515488]; GRXCR1 (IntAct/BioGRID) [PMID 32296183]; GSTO2 (IntAct/BioGRID) [PMID 32296183]; GTF2H5 (IntAct/BioGRID) [PMID 32296183]; GTPBP3 (IntAct/BioGRID) [PMID 32296183]; GYS1 (IntAct/BioGRID) [PMID 32296183]; HAUS1 (IntAct/BioGRID) [PMID 25416956]; HCK (IntAct/BioGRID) [PMID 32296183]; HDAC4 (IntAct/BioGRID) [PMID 32296183]; HEMK1 (IntAct/BioGRID) [PMID 32296183]; HENMT1 (IntAct/BioGRID) [PMID 32296183]; HNRNPF (IntAct/BioGRID) [PMID 32296183]; HOMER3 (IntAct/BioGRID) [PMID 32296183]; HOXA1 (IntAct/BioGRID) [PMID 32296183]; HR (IntAct/BioGRID) [PMID 32296183]; HSD17B14 (IntAct/BioGRID) [PMID 32296183]; HSPA2 (IntAct) [PMID 32814053]; HSPD1 (IntAct) [PMID 32814053]; HYI (BioGRID) [PMID 32296183]; IL36RN (IntAct/BioGRID) [PMID 32296183]; ILF2 (IntAct/BioGRID) [PMID 32296183]; ING5 (IntAct/BioGRID) [PMID 21750715]; KCTD7 (IntAct/BioGRID) [PMID 32296183]; KCTD9 (IntAct/BioGRID) [PMID 32296183].
INCA1 interacts with KIAA1217 (IntAct/BioGRID) [PMID 32296183]; KIF23 (BioGRID) [PMID 31586073]; KIR2DL4 (IntAct/BioGRID) [PMID 32296183]; KLF11 (IntAct) [PMID 32814053]; KLHL26 (IntAct/BioGRID) [PMID 32296183]; KLHL42 (IntAct/BioGRID) [PMID 32296183]; KLK6 (IntAct) [PMID 32814053]; KRT33B (IntAct/BioGRID) [PMID 32296183]; KRT5 (IntAct/BioGRID) [PMID 32296183]; KRT75 (IntAct/BioGRID) [PMID 32296183]; KRTAP15-1 (IntAct/BioGRID) [PMID 32296183]; KRTAP19-1 (IntAct/BioGRID) [PMID 32296183]; KRTAP19-5 (IntAct/BioGRID) [PMID 32296183]; KRTAP19-6 (IntAct/BioGRID) [PMID 32296183]; KRTAP5-6 (IntAct/BioGRID) [PMID 32296183]; KRTAP6-2 (IntAct/BioGRID) [PMID 32296183]; KRTAP6-3 (BioGRID) [PMID 32296183]; KRTAP9-3 (IntAct/BioGRID) [PMID 32296183]; LENG8 (IntAct/BioGRID) [PMID 32296183]; LGALS3 (IntAct/BioGRID) [PMID 32296183]; LHX3 (IntAct/BioGRID) [PMID 32296183]; LMNTD2 (IntAct/BioGRID) [PMID 32296183]; LMO2 (IntAct/BioGRID) [PMID 32296183]; LMO3 (IntAct/BioGRID) [PMID 32296183]; LSM3 (IntAct/BioGRID) [PMID 32296183].
INCA1 interacts with LYPLA2 (IntAct/BioGRID) [PMID 32296183]; MAD2L2 (IntAct/BioGRID) [PMID 32296183]; MAGED4 (IntAct/BioGRID) [PMID 32296183]; MAGED4B (IntAct/BioGRID) [PMID 32296183]; MAGOHB (IntAct/BioGRID) [PMID 32296183]; MALSU1 (IntAct/BioGRID) [PMID 32296183]; MARF1 (IntAct/BioGRID) [PMID 32296183]; MARK1 (IntAct/BioGRID) [PMID 32296183]; MATN3 (IntAct/BioGRID) [PMID 32296183]; MBLAC1 (BioGRID) [PMID 32296183]; METAP1 (IntAct/BioGRID) [PMID 32296183]; MPP1 (IntAct/BioGRID) [PMID 32296183]; MSRB1 (IntAct/BioGRID) [PMID 32296183]; MTMR9 (IntAct/BioGRID) [PMID 32296183]; NATD1 (IntAct/BioGRID) [PMID 32296183]; NCK2 (IntAct/BioGRID) [PMID 32296183]; NDUFAF3 (IntAct/BioGRID) [PMID 32296183]; NEDD9 (IntAct/BioGRID) [PMID 32296183]; NEIL2 (IntAct/BioGRID) [PMID 32296183]; NEK6 (IntAct/BioGRID) [PMID 25416956, 29892012, 32296183]; NFKBID (IntAct/BioGRID) [PMID 32296183]; NHSL2 (IntAct/BioGRID) [PMID 32296183]; NME7 (IntAct/BioGRID) [PMID 32296183]; NMRK1 (IntAct/BioGRID) [PMID 32296183]; NPAS2 (IntAct/BioGRID) [PMID 32296183].
INCA1 interacts with NTAQ1 (IntAct/BioGRID) [PMID 32296183]; NUBP2 (IntAct/BioGRID) [PMID 32296183]; NUDT16L1 (IntAct/BioGRID) [PMID 32296183]; NUDT22 (IntAct/BioGRID) [PMID 32296183]; OR6B1 (IntAct/BioGRID) [PMID 32296183]; OSGIN1 (IntAct/BioGRID) [PMID 25416956, 32296183]; PADI3 (IntAct/BioGRID) [PMID 32296183]; PATE1 (IntAct/BioGRID) [PMID 25416956]; PCSK5 (IntAct/BioGRID) [PMID 32296183]; PCYT2 (IntAct/BioGRID) [PMID 32296183]; PDP1 (IntAct/BioGRID) [PMID 32296183]; PECAM1 (IntAct) [PMID 32814053]; PEF1 (IntAct/BioGRID) [PMID 32296183]; PFDN5 (IntAct/BioGRID) [PMID 32296183]; PHF1 (IntAct/BioGRID) [PMID 32296183]; PLA2G10 (IntAct/BioGRID) [PMID 32296183]; PLD1 (IntAct) [PMID 32814053]; PLSCR3 (IntAct/BioGRID) [PMID 32296183]; POLR1C (IntAct/BioGRID) [PMID 32296183]; POLR3C (IntAct/BioGRID) [PMID 32296183]; POP5 (IntAct/BioGRID) [PMID 32296183]; POU4F2 (IntAct/BioGRID) [PMID 32296183]; PRPH (IntAct/BioGRID) [PMID 32296183]; PSMB2 (IntAct/BioGRID) [PMID 32296183]; PSMB8 (IntAct/BioGRID) [PMID 32296183].
INCA1 interacts with PTGER3 (IntAct/BioGRID) [PMID 25416956]; R3HDM2 (IntAct/BioGRID) [PMID 32296183]; RAB5A (IntAct) [PMID 32814053]; RAB5C (IntAct/BioGRID) [PMID 21750715]; RACK1 (IntAct) [PMID 21750715]; RALB (IntAct/BioGRID) [PMID 32296183]; RAMAC (IntAct/BioGRID) [PMID 25416956, 32296183]; RBPMS (IntAct/BioGRID) [PMID 25416956, 32296183]; RECK (BioGRID) [PMID 32296183]; RFC3 (IntAct/BioGRID) [PMID 32296183]; RIPPLY3 (IntAct/BioGRID) [PMID 32296183]; RNF26 (IntAct/BioGRID) [PMID 21750715]; SAP18 (IntAct/BioGRID) [PMID 25416956]; SAXO4 (IntAct/BioGRID) [PMID 32296183]; SCNM1 (IntAct/BioGRID) [PMID 25416956, 31515488]; SEC14L4 (IntAct/BioGRID) [PMID 25416956]; SHFL (IntAct/BioGRID) [PMID 32296183]; SLC22A18AS (IntAct/BioGRID) [PMID 32296183]; SMG9 (IntAct/BioGRID) [PMID 32296183]; SMUG1 (IntAct/BioGRID) [PMID 32296183]; SNRPB (IntAct/BioGRID) [PMID 32296183]; SPAG8 (IntAct/BioGRID) [PMID 32296183]; SPG21 (IntAct/BioGRID) [PMID 25416956, 32296183]; SPOUT1 (IntAct/BioGRID) [PMID 21750715]; SPRY1 (IntAct/BioGRID) [PMID 32296183].
INCA1 interacts with STAMBPL1 (IntAct/BioGRID) [PMID 25416956]; STK16 (IntAct/BioGRID) [PMID 25416956, 32296183]; STT3B (IntAct/BioGRID) [PMID 32296183]; SUOX (IntAct/BioGRID) [PMID 32296183]; TBC1D7 (IntAct/BioGRID) [PMID 32296183]; TCL1A (IntAct/BioGRID) [PMID 32296183]; TEAD4 (IntAct/BioGRID) [PMID 32296183]; TEKT4 (IntAct/BioGRID) [PMID 32296183]; TEX12 (IntAct/BioGRID) [PMID 32296183]; TFAP2A (IntAct/BioGRID) [PMID 32296183]; TFAP2D (IntAct/BioGRID) [PMID 32296183]; TFAP4 (IntAct/BioGRID) [PMID 32296183]; TFG (IntAct/BioGRID) [PMID 32296183]; THAP6 (IntAct/BioGRID) [PMID 32296183]; THRSP (IntAct/BioGRID) [PMID 32296183]; TIAL1 (IntAct/BioGRID) [PMID 32296183]; TPRX1 (IntAct/BioGRID) [PMID 32296183]; TRAPPC2 (IntAct/BioGRID) [PMID 32296183]; TRAPPC2B (BioGRID) [PMID 32296183]; TRAPPC6A (IntAct/BioGRID) [PMID 32296183]; TRIB3 (IntAct/BioGRID) [PMID 32296183]; TRIM26 (IntAct/BioGRID) [PMID 21750715]; TRIM55 (IntAct/BioGRID) [PMID 31391242]; TRIM63 (IntAct/BioGRID) [PMID 31391242]; TRIM68 (IntAct/BioGRID) [PMID 32296183].
INCA1 interacts with TRIP13 (IntAct/BioGRID) [PMID 32296183]; TRIP6 (IntAct/BioGRID) [PMID 25416956]; TSEN15 (IntAct/BioGRID) [PMID 32296183]; TSG101 (IntAct/BioGRID) [PMID 32296183]; TSSK3 (IntAct/BioGRID) [PMID 32296183]; TSTD2 (IntAct/BioGRID) [PMID 32296183]; TXNDC17 (IntAct/BioGRID) [PMID 32296183]; UBASH3B (IntAct/BioGRID) [PMID 32296183]; UBE2D4 (IntAct/BioGRID) [PMID 25416956]; UBE2Z (IntAct/BioGRID) [PMID 32296183]; UBTD2 (IntAct/BioGRID) [PMID 32296183]; UBXN2B (IntAct/BioGRID) [PMID 25416956, 32296183]; UFM1 (IntAct/BioGRID) [PMID 32296183]; UFSP1 (IntAct/BioGRID) [PMID 32296183]; USP15 (IntAct) [PMID 21750715]; VEZF1 (IntAct/BioGRID) [PMID 32296183]; VGLL3 (IntAct/BioGRID) [PMID 32296183]; VIM (IntAct) [PMID 32814053]; VPS26C (IntAct/BioGRID) [PMID 32296183]; VPS28 (IntAct/BioGRID) [PMID 25416956]; WWOX (IntAct/BioGRID) [PMID 32296183]; YIPF3 (IntAct/BioGRID) [PMID 32296183]; YOD1 (IntAct/BioGRID) [PMID 32296183]; ZDHHC24 (IntAct/BioGRID) [PMID 32296183]; ZFAND3 (IntAct/BioGRID) [PMID 32296183].
INCA1 interacts with ZMYND12 (IntAct/BioGRID) [PMID 32296183]; ZMYND19 (IntAct/BioGRID) [PMID 25416956]; ZNF16 (IntAct) [PMID 21874239]; ZNF205-AS1 (BioGRID) [PMID 25416956]; ZNF32 (IntAct/BioGRID) [PMID 32296183]; ZNF446 (IntAct/BioGRID) [PMID 32296183]; ZNF747 (IntAct/BioGRID) [PMID 32296183]; ZNF765 (IntAct/BioGRID) [PMID 32296183]; ZNRD2 (IntAct/BioGRID) [PMID 32296183].